Organism: Schizosaccharomyces pombe
Source: PomBase single-locus phenotype annotations

Genes whose perturbation gives this phenotype (16):
- tef102 (translation elongation factor EF-1 alpha Ef1a-b): tef102+ (wild_type, Overexpression, cell growth assay) PMID:10526238
- hos2 (class 1 histone deacetylase Hos2): hos2delta (deletion, cell growth assay) PMID:9781677
- hri1 (eIF2 alpha kinase Hri1): hri1delta (deletion, cell growth assay) PMID:33223513
- toe3 (transcription factor): toe3delta (deletion, cell growth assay) PMID:22840777
- mfs3 (spermidine family transporter): mfs3delta (deletion, cell growth assay) PMID:22840777
- SPOM_SPBC1773.16C (transcription factor): SPBC1773.16cdelta (deletion, cell growth assay) PMID:22840777
- bfr1 (plasma membrane brefeldin A efflux transporter Bfr1): bfr1delta (deletion, cell growth assay) PMID:33223513
- pma1 (P3-type proton ATPase Pma1): pma1-1 (amino_acid_mutation, Not assayed or wild type, cell growth assay) PMID:2832071
- ntu2 (membrane-tethered transcription factor): ntu2delta (deletion, cell growth assay) PMID:22840777
- ntu1 (regulatory protein ntu1): ntu1delta (deletion, cell growth assay) PMID:22840777
- tif452 (translation initiation factor eIF4E, 4F complex E subunit): tif452delta (deletion, cell growth assay) PMID:33223513
- atf1 (Atf-CREB family transcription factor Atf1): atf1delta (deletion, cell growth assay) PMID:9585505
- crm1 (karyopherin/importin beta family nuclear export signal receptor Crm1): crm1-809 (amino_acid_mutation, Not assayed or wild type, cell growth assay) PMID:8119981; crm1-119 (unknown, Not assayed or wild type, cell growth assay) PMID:8119981; crm1-N1 (amino_acid_mutation, Not assayed or wild type, cell growth assay) PMID:8119981
- SPOM_SPBC1773.12 (transcription factor): SPBC1773.12delta (deletion, cell growth assay) PMID:22840777
- mfs1 (MFS family transmembrane transporter Mfs1): mfs1delta (deletion, cell growth assay) PMID:22840777; mfs1delta (deletion, cell growth assay) PMID:33223513
- gaf1 (DNA-binding transcription factor, nutrient sensing, zf-GATA-type Gaf1): gaf1delta (deletion, cell growth assay) PMID:33223513

Phenotype: normal growth on cycloheximide
A phenotype in which vegetative cell population growth is normal (i.e. indistinguishable from wild type) in a medium containing cycloheximide.
Identifier: FYPO:0001236
Synonyms: normal cell population growth in presence of cycloheximide; normal cell population growth on cycloheximide; normal vegetative cell population growth on cycloheximide
Parent terms: is a normal vegetative cell population growth
